Set: HP_ABNORMAL_FETAL_CENTRAL_NERVOUS_SYSTEM_MORPHOLOGY
Species: Homo sapiens
Database: MSigDB 2026.2.Hs, Human Phenotype Ontology
Description: Abnormal fetal central nervous system morphology. An anomalous structural finding of the fetal central nervous system. Terms in this subhierarchy are restricted to findings that can only be observed in the prenatal period. Other HPO terms can also be used to describe fetal phenotypes. []
Exact source: HP:0034206

Members (13):
AMOTL1, ASXL2, CDC42BPB, CILK1, DHPS, DPYSL5, FBXL4, MRPS16, MYT1L, SNAPIN, ZIC1, ZIC4, ZRSR2
